Organism: Homo sapiens
Source: Harmonizome dataset HMDB Metabolites of Enzymes
Set type: metabolite
Association: protein-metabolite associations by manual literature curation
Measurement: association by literature curation

Genes (42):
- PLA2G4A (phospholipase A2 group IVA)
- ATP8B2 (ATPase phospholipid transporting 8B2)
- PLA2G2E (phospholipase A2 group IIE)
- PLA2G12B (phospholipase A2 group XIIB)
- ATP10A (ATPase phospholipid transporting 10A (putative))
- ATP10D (ATPase phospholipid transporting 10D (putative))
- PLD3 (phospholipase D family member 3)
- ABHD4 (abhydrolase domain containing 4, N-acyl phospholipase B)
- PEBP4 (phosphatidylethanolamine binding protein 4)
- PEMT (phosphatidylethanolamine N-methyltransferase)
- PLA2G1B (phospholipase A2 group IB)
- NAPEPLD (N-acyl phosphatidylethanolamine phospholipase D)
- ATP9A (ATPase phospholipid transporting 9A)
- PLD2 (phospholipase D2)
- PLTP (phospholipid transfer protein)
- ATP11A (ATPase phospholipid transporting 11A)
- SELENOI (selenoprotein I)
- PLA2G2F (phospholipase A2 group IIF)
- ATP8A2 (ATPase phospholipid transporting 8A2)
- PLA2G10 (phospholipase A2 group X)
- PLD4 (phospholipase D family member 4)
- ATP11C (ATPase phospholipid transporting 11C (ATP11C blood group))
- PLSCR2 (phospholipid scramblase 2)
- PLD1 (phospholipase D1)
- PLSCR5 (phospholipid scramblase family member 5)
- PLSCR3 (phospholipid scramblase 3)
- ATP8B3 (ATPase phospholipid transporting 8B3)
- PLA2G5 (phospholipase A2 group V)
- ATP8B4 (ATPase phospholipid transporting 8B4 (putative))
- PEBP1 (phosphatidylethanolamine binding protein 1)
- ATP11B (ATPase phospholipid transporting 11B (putative))
- PLA2G6 (phospholipase A2 group VI)
- ATP10B (ATPase phospholipid transporting 10B (putative))
- ATP8B1 (ATPase phospholipid transporting 8B1)
- PLSCR4 (phospholipid scramblase 4)
- CEPT1 (choline/ethanolamine phosphotransferase 1)
- ATP8A1 (ATPase phospholipid transporting 8A1)
- PLA2G4B (phospholipase A2 group IVB)
- PLSCR1 (phospholipid scramblase 1)
- PLA2G3 (phospholipase A2 group III)
- PLA2G2D (phospholipase A2 group IID)
- PISD (phosphatidylserine decarboxylase)

Gene set: PE(16:0/20:0)
Link: http://www.hmdb.ca/metabolites/HMDB08932
